Basal epithelial cell, Mammary gland, Breast Cancer
Homo sapiens, CellMarker 2.0

Cell Ontology: CL:0002327
Papers: CRYβB2 enhances tumorigenesis through upregulation of nucleolin in triple negative breast cancer. Oncogene 2021 (PMID 34341513)
Tissue: Mammary gland
Condition: Breast Cancer

Marker genes (2):
- ITGB4 (integrin subunit beta 4): reported as CD104; experiment (PMID 34341513)
- KRT14 (keratin 14): reported as CK14; experiment (PMID 34341513)
